Organism: Homo sapiens
Source: Rat Genome Database disease ontology annotations
Evidence codes: IAGP association of genotype and phenotype

Genes annotated directly (1):
- RECQL (RecQ like helicase): IAGP from ClinVar; IAGP from OMIM; IAGP from ClinVar PMID:17576681; 3 more

Disease: RECON PROGEROID SYNDROME
This disease is a chromosomal instability disorder characterized by postnatal growth retardation, progeroid facial appearance, hypoplastic nose, prominent premaxilla, skin photosensitivity and xeroderma, muscle wasting with reduced subcutaneous fat, and slender elongated thumbs.
Identifier: DOID:9001941
Synonyms: RECON; RECQL-RELATED CONDITION
Parent terms: is a progeroid syndrome
